Set: Arthrogryposis due to muscular dystrophy
Species: Homo sapiens
Database: Enrichr library Rare Diseases GeneRIF ARCHS4 Predictions
Set type: genes associated with a disease
Resource: https://www.ncbi.nlm.nih.gov/gene/about-generif

Genes (200):
ASB11, LAMA2, PRSS42P, GAS6, PERM1, ESRRA, SLC25A4, PFKM, TSPAN9, MYZAP, COX7A1, MAST2, PLPP7, CKMT2, ATP2A2, KLHL31, MYOM1, MYH7, PACSIN3, CD151, PYGB, TEX261, FITM1, CDC42BPB, OGDH,
FYCO1, NMRK2, LRRC2, C10orf71, PDLIM3, NUCB1, ANKRD1, HSPB6, SLC20A2, PPP1R3C, SLC27A6, ANXA11, CORO6, MYO1C, XIRP1, LIMS2, MYO18A, RP11-415I12.2, CRIP2, HRC, TNNT2, FHL1, SGCG, MYH6, MAP7D1,
MLIP, ACTN4, USP13, CTNNA3, SYNPO, MYOZ2, AMOTL2, CASQ2, LRRC14B, NEBL, ASB2, MYL3, SH3RF2, MYL2, LDB3, DHRS7C, TCAP, FABP3, MYO18B, PRKAA2, MB, SNTA1, NIBAN2, CH17-472G23.4, POPDC2,
FHL2, MYOM2, PKP2, MAP3K6, NHERF2, RBM24, UNC45B, LRRC39, TNFRSF12A, CCDC9B, SLC4A3, TNNC1, ALPK2, PGAM2, PDE4DIP, OBSCN, CCDC141, NKX2-5, PPP1R12B, RRAD, RP11-766F14.2, DES, RYR2, PLN, ACTN2,
TNNI3K, STYXL2, CAPN2, PDE1C, HSPB3, LAMB2, CSRP3, CAST, TOM1L2, PALM2AKAP2, TNNI3, ACO2, NEB, HSPB8, OPTN, PRSS44P, TRDN, LMOD2, HDLBP, ALPK3, TBX5, LMO7, MYL9, FBXO40, TPM2,
SLC12A4, SPHKAP, ADCY5, NEK7, SLC41A1, PRKACA, GPC1, TRIM54, TNS1, KIF1C, NRAP, ENO3, SYNM, CLIC5, SPEG, SYNPO2L, NFE2L1, SGCA, AC013461.1, TRIM63, MYL7, MFN2, TACC2, SCN5A, PPP1R3A,
SAMD4A, NPY6RP, KANK2, TXLNB, SVIL, MYOCD, ZBTB47, GYS1, MYPN, CSPG4, ITGA7, MYL4, SMPX, JPH2, HSPB7, KIF13A, HHATL, SMTN, FLII, SORBS2, FILIP1, PEBP4, MAPKAPK2, S100A1, FHOD3,
XIRP2, TECRL, PLXNB2, PDLIM5, GPD1L, SRL, CTNNA1, ADCY6, POPDC1, SMYD1, ADPRHL1, APOBEC2, SLC8A1, GSN, RHOQ, MYOM3, PTP4A3, MAP4, DCAF6, ACADVL, CHRM2, CUEDC1, TRIP10, SMCO1, CMYA5
